# metal-dependent deubiquitinase activity

Organism: Arabidopsis thaliana
Source: Gene Ontology annotations
Aspect: molecular function
Evidence codes: IBA biological aspect of ancestor; IEA electronic annotation

An metal-dependent isopeptidase activity that cleaves ubiquitin from a target protein to which it is conjugated.

Genes annotated directly (3):
- AMSH1 (associated molecule with the SH3 domain of STAM 1): enables, IEA
- AMSH2 (associated molecule with the SH3 domain of STAM 2): enables, IEA
- AMSH3 (associated molecule with the SH3 domain of STAM 3): enables, IEA

Genes annotated directly: enables, IBA (6):
- AT5G23540 (Mov34/MPN/PAD-1 family protein)
- BRCC36B (Mov34/MPN/PAD-1 family protein)
- CSN5A (COP9 signalosome 5A)
- CSN5B (COP9-signalosome 5B)
- EIF2 (eukaryotic translation initiation factor 2)
- TIF3H1 (translation initiation factor 3 subunit H1)

Identifier: GO:0140492
Synonyms: metal-dependent ubiquitin-like hydrolase activity; metal-dependent ubiquitinyl-like hydrolase activity
Parent terms: is a metallopeptidase activity; is a deubiquitinase activity
